Gene-disease associations from all sources, text mining included, DisGeNET
Organism: Homo sapiens

Interhemispheric cysts: L1CAM
Interictal epileptiform activity: SCN8A, HGSNAT
Interleukin 1 Receptor-Like 1 Measurement: IL1R1, IL18RAP, IL18R1, IL1RL1, SLC9A4
Interleukin 12 Measurement: CAPN11, ZFPM2, EFCAB13, JMJD1C, ZFPM2-AS1
Interleukin 13 Measurement: CAPN11, KCNIP4, MIR99AHG, LINC02016
Interleukin 19 Measurement: COLEC11
Interleukin 2 Measurement: SERPINE2, PLCL2, CPED1, MEGF11, LEKR1
Interleukin 2 Receptor, Alpha, Deficiency of: IL2RA, IL2, IL10, FOXP3
Interleukin 25 Measurement: POU2F3, OAF
Interleukin 4 Measurement: TRIB3, FNDC1, STX17-AS1
Interleukin 5 Measurement: SARM1, SLC46A1
Interleukin 7 Measurement: XYLT1, PAQR8, EFHC1
Interleukin 8 Measurement: ACKR1, KCNQ3, SNRPN, TRIM6-TRIM34, CADM3-AS1
Interleukin 9 Measurement: LINC02422
Intermediate Atypical Prostate Carcinoma: AVPR2, F11, FGF23, PTCRA
Intermediate Grade Ductal Breast Carcinoma In Situ: CCND1, CA9, KLK10, SLC2A1
Intermediate Maple Syrup Urine Disease: PPM1K, BCAT2, BCKDHA, BCKDHB, DBT
Intermediate Risk Gastrointestinal Stromal Tumor: KIT
Intermediate cell carcinoma: EPCAM, PROM1, NES
Intermittent Explosive Disorder: DRD2, DRD3, FOSB, HTR1B
Intermittent Maple Syrup Urine Disease: BCAT2, BCKDHA, BCKDHB, DBT, PPM1K
Intermittent ataxia: PDHA1, UROC1
Intermittent divergent squint: BMP4, MMP2, MMP9, TIMP2, SPINT2
Intermittent fever: MTHFS, ST20-MTHFS
Intermittent generalized erythematous papular rash: NOD2
Intermittent hyperpnea at rest: SUCLG1
Intermittent hyperventilation: FBP1, MECP2, TCF4
Intermittent hypothermia: DBH, DDC, FIGNL1
Intermittent jaundice: ATP8B1, RHAG, ABCB11
Intermittent joint effusion: MEFV, TNFRSF1A
Intermittent lactic acidemia: ATP5F1D, FBP1, TAZ, TANGO2, SLC25A42
Intermittent microsaccadic pursuits: KCND3, TMEM240
Intermittent pain: CD38
Intermittent painful muscle spasms: CACNA1S, RYR1, QRICH1
Intermittent thrombocytopenia: GP1BA, TFRC, WAS, POMP
Internal Carotid Artery Thrombosis: SERPIND1, ITGA2B, ITGB3, KLKB1
Internal Ophthalmoplegia: NPC1, MGME1, MEN1, AIP, CDH23
Internal carotid artery calcification: PANX1, C20orf181
Internal hemorrhage: COL3A1
Internal hydrocephalus: GATA4
